ZNF410 (zinc finger protein 410)
Homo sapiens, ChEA3 tissue library, upper GI

Content: genes co-expressed with the factor in samples of this tissue

Co-expressed genes (300):
E2F4, ACTG1P3, AL589743.1, ZBTB45P2, HCG4P7, GAPDHS, AC068279.3, CSAG3, IFNWP19, CYP27B1, KRT8P46, RP11-27I1.4, RP11-274B21.2, CTC-471F3.5, ACTG1P10, NDUFV2P1, PHB1P9, OS9, AC093724.2, RIOX1, POLDIP2, PCBP2, RAB1B, AC093616.4, HCAR3,
KRT18P7, ANKRD18EP, RP11-435F17.3, FAM91A1, C1QTNF3-AMACR, NBEAP3, RP11-496I2.5, TBC1D3B, FAM91A3P, TUBA1C, CPSF1P1, TRIM17, CDRT15P1, LRRC37A15P, RP11-50E11.2, HNRNPA1P7, CTB-75G16.1, NLRP3P1, TP53TG3D, ZBTB45P1, CD101, TUBA3D, CYP19A1, DUXAP8, OR2C3,
ZBTB32, SPDYE2B, FMO2, ARHGEF25, MAL2, PDPK2P, CYP4F23P, IGHE, CICP16, FAM25G, BEND3P3, SPTLC1P1, LDHAL6B, RNF2P1, GPR78, ULK4P2, BMS1P3, MALL, AC010547.9, HPD, RP11-723O4.3, LA16C-60H5.7, OPLAH, KIAA0040, RP11-495P10.10,
RP11-55J15.2, CTD-2331H12.5, CSPG4P11, KRT18P34, XXBAC-BPG181B23.6, RP11-346M5.1, YAP1, RP11-752G15.4, GTF2IP14, SAA1, CDRT15, FDPSP7, IL9RP3, CTC-250P20.2, RP11-73B2.6, RP11-23J9.7, FAM25BP, EIF4BP2, ADAM21, SELENON, RP11-262H14.11, RP11-343C2.9, ASS1P1, RP11-456N14.6, KRT18P60,
CTD-2575K13.6, SIGLEC6, AC027682.1, MTHFD1P1, RBBP4P2, SPDYE18, AC243587.1, HMGN2P5, RPL23AP1, HCG22, NUP210P3, NBPF7P, RP11-404P21.9, MUC22, AC012501.3, ALDH3B2, C3orf80, RP11-274B21.13, BDKRB2, TPBGL, ZNF705EP, CALML3, TSSK1B, FKBP4, RP11-100G15.12,
SAA2-SAA4, UBE2L4, LILRA3, CTD-2547E10.6, YTHDF3, CATSPERZ, PRSS51, PCED1B, ORM1, KRTAP5-2, PCBP2P1, XXBAC-BPG32J3.20, CACNA1S, SAA4, BMS1P7, LA16C-306E5.2, CYP4F25P, CLCA3P, MED28P7, TTN, VWFP1, GCSHP3, RP5-1065J22.4, RP11-392E22.5, DDIT4L,
TSSK2, RP11-690I21.3, TUBA3E, CLDN34, KRT8P47, AC096579.13, AGAP13P, AC010642.2, SNX18P26, AL450992.6, KCNJ4, C5orf67, RP11-403P17.5, AC018804.6, RP11-403F21.4, RP11-119D9.4, ANKRD20A17P, CPO, DPYS, RP11-69H7.2, KCNK4, AP002884.2, CH17-478G19.2, OR5BA1P, IGKJ4,
AC092835.2, OR5BK1P, AQP2, FAM25A, RP11-885B4.2, RP11-369J21.13, IGKJ2, IGKJ1, RP11-192N10.2, ST3GAL1P1, RP11-141C7.5, GPR79P, RP11-236F9.2, RP11-618P13.1, ENPP7P4, ACOT6, IFITM4P, PDZK1P1, RP11-403I13.9, RP11-403I13.4, FAM25C, CTD-2313N18.7, UHRF2P1, TRGV2, CSPG4P13,
OR5E1P, RP11-84A14.6, RP11-303G3.6, RP3-465N24.5, HSD3BP5, MYBPC1, UBE2L2, RP5-1173I20.1, IGHGP, MT1DP, RP11-104G3.2, AP005242.1, AC004381.8, PKD1L3, WHR1B, SIGLEC22P, RP11-1221G12.2, PRR13P1, RP3-511B24.5, RP11-551L14.8, FGL1, AC007272.3, LDC1P, CTD-2285G11.1, LBP,
OR1H1P, PPP1R2P1, PGBD4P3, CYP4A26P, TRBV27, MYADML2, SYT14P1, RP11-1036E20.7, HHATL, RP11-211N8.3, MT1X, RP11-702H23.2, DPPA2P4, ANTXRL, RNASE7, RP11-23J9.6, OR6E1P, AC131097.4, TMSB4XP6, SLCO4A1, ANTXRLP1, RNY4P13, RSU1P3, DEFB109B, NBPF5P,
PRSS44P, RP11-58C22.1, RBMY2BP, TRGV1, TRGV5, SFTA3, RP11-65N13.6, IMPA1P1, RP11-15B24.3, AC003958.1, KRT41P, RAB40AL, BP-2171C21.2, NT5C1B, OR7E28P, MRPS6P2, AF011889.5, AC073464.7, KRT37, GRIFIN, RP11-10K17.3, RP1-172H20.4, FAM90A12, OR8T1P, LGALS9B,
SPATA20P1, ZP3RP, IGKV3OR2-268, OOSP1, RP11-848G14.2, SYNM, PDXDC1, PARP4P3, RP11-96A1.4, MYH7, REG3G, RP11-193F5.4, AC007389.1, RP11-645C24.4, ULBP2, OR52V1P, RP11-508N22.9, SPINK7, SERTM2, AC114737.3, SKOR1, HSFY2, GOLGA8M, CTD-2007N20.1, RP11-119F19.4
